Organism: Mus musculus (genes given as human orthologs)
Source: Harmonizome dataset MPO Gene-Phenotype Associations
Set type: phenotype
Association: gene-phenotype associations from phenotyping studies of knockout mice
Measurement: association by various assays depending on phenotype

Genes (163):
ACD ACVR2A ADCYAP1 ADRA1B ADRM1 AFP AGTR2 AMH ANXA1 AR ARNT2 ASIP AVPR1B BCL2L2 BGLAP BRS3 CDK4 CDKN2D CGA CHST8 CLOCK CNR1 CORT CPE CRH
CRTC1 CYP11A1 CYP11B2 CYP19A1 DDX20 DHH DIO2 DIO3 DMD DRD2 DUOX2 EGR1 ESR1 ESR2 FANCL FGF21 FOXA1 FOXE1 FOXN1 FOXO3 FSHB FSHR GABBR1 GDF9 GHR
GHRH GHRHR GHSR GNRH1 GNRHR GPR3 GRID2 HMX2 HMX3 HNF1A HOXA5 HTR2C IGF1 INHA INHBA INHBB INSM1 IRS2 JUND KISS1 KISS1R KIT LAMA2 LATS1 LEP
LEPR LHCGR LHX3 LHX4 LHX9 LIF LIN28A LMNA MARK2 MBD5 MBOAT4 MC2R MED1 MEX3C MRC1 NCOA1 NHLH2 NKX2-1 NOS1 NOS2 NPC1 NPEPPS NPY2R NR1H3 NR3C1
NTRK2 NUPR1 OGN OTX2 PAX6 PAX8 PCSK1 PCSK2 PCYT1B PDE8B PGR PITX2 PLK4 POMC POU1F1 PRL PRLR PROKR2 PROP1 PSEN1 PTDSS2 PTGER1 PTGER3 PTGS2 RASGRF1
RIMS2 RUNX2 SCG5 SERP1 SERPINA6 SIRT1 SIX5 SLC16A2 SLC39A14 SOCS2 SOD1 SOX2 SOX3 SST SSTR2 STAR STAT3 STAT5B STUB1 TAF4B TBX19 TG THRA THRB TLR2
TPO TPST2 TRH TRHR TSHR UBE2Q1 UCN2 UTP14C VDR VGF VIP XPA ZMPSTE24

Gene set: abnormal pituitary hormone level
aberration in the blood or tissue concentration of any of the hormones secreted by the pituitary (Mammalian Phenotype Ontology, MP_0003965)
Link: http://www.informatics.jax.org/searches/Phat.cgi?id=MP:0003965
